Organism: Homo sapiens
Source: miEAA, miRWalk GO mature

microRNAs (46):
hsa-miR-103a-3p, hsa-miR-181b-5p, hsa-miR-34c-5p, hsa-miR-29b-3p, hsa-miR-192-5p, hsa-miR-181c-5p, hsa-miR-204-5p, hsa-miR-630, hsa-miR-182-5p, hsa-miR-153-3p, hsa-miR-449a, hsa-miR-196b-5p, hsa-miR-7-5p, hsa-let-7a-5p, hsa-miR-429, hsa-miR-29c-3p, hsa-miR-200c-3p, hsa-miR-21-5p, hsa-miR-96-5p, hsa-miR-125b-5p, hsa-miR-17-5p, hsa-miR-181d-5p, hsa-miR-15a-5p, hsa-miR-200b-3p, hsa-miR-148a-3p,
hsa-miR-181a-5p, hsa-miR-296-5p, hsa-miR-375-3p, hsa-miR-143-3p, hsa-miR-335-5p, hsa-miR-34a-5p, hsa-miR-1-3p, hsa-miR-34b-5p, hsa-miR-451a, hsa-miR-15b-5p, hsa-miR-34b-3p, hsa-miR-24-2-5p, hsa-miR-215-5p, hsa-miR-136-5p, hsa-miR-29a-3p, hsa-miR-20a-5p, hsa-miR-16-5p, hsa-miR-191-5p, hsa-miR-195-5p, hsa-miR-10a-5p, hsa-miR-365a-3p

microRNA set: GO0033591 response to l ascorbic acid
